Junctional epidermolysis bullosa
Homo sapiens, Enrichr library Rare Diseases AutoRIF Gene Lists

Set type: genes associated with a disease
Resource: https://amp.pharm.mssm.edu/geneshot/

Genes (90):
CD19, C3, TSLP, LAT, PKP1, PKD2, ITGB4, ADAM17, CD2, DST, KRT5, FURIN, FN1, RPS27A, ITGA6, KY, CD151, CXCR2, EPCAM, LAMB1, CD68, CCR4, EXPH5, RARA, HP,
RHO, TF, CD1B, FGF2, PKHD1, LAMC1, COIL, UCHL1, CD81, APC, LAMC2, NF1, GLA, WNT10A, LDLR, ENAM, CD24, TNF, RAC1, IDE, PALM, COL17A1, C6, ACTN1, CGA,
DSG3, LAMA3, LAMB3, COL7A1, LAMB2, KRT14, TGM1, PGD, G0S2, CCR2, CAST, COL16A1, CA2, BCOR, JUP, MUC1, PKD1, SCT, IL18, AFP, PLEC, CD9, COL15A1, SACS, FERMT1,
TYR, CD4, ASB14, OSCAR, GAL, TRPV1, GCG, CXCR1, KRT1, ITCH, ITGA3, CAD, CD34, CDKN1B, BCAM
